Organism: Homo sapiens
Source: Enrichr library Rare Diseases GeneRIF Gene Lists
Set type: genes associated with a disease
Resource: https://www.ncbi.nlm.nih.gov/gene/about-generif

Genes (211):
ABCB1 ABCG2 ACKR3 ACVRL1 AGER AKT1 AKT2 ALDH1A1 ALK APOA1 AQP1 AR ARHGAP24 ARNT AXL BAP1 BCL2L11 BHLHE41 BIRC5 BIRC7 BSG C1QBP C5 CA9 CASC2
CAV1 CCL2 CD151 CD274 CD44 CDC20 CDH1 CDK1 CDKN1A CDKN2A CFLAR CLU COXFA4L2 CREB1 CRP CTLA4 CTNNB1 CUBN CXCL8 CXCR2 CXCR3 CXCR4 CYP1B1 DAB2IP DICER1
DNMT1 DNMT3A DNMT3B EGFR EIF4E ENG EP300 EPAS1 EPHA2 EZH2 EZR FAP FBXW7 FH FILNC1 FLCN FLT1 FLT3 FOXA1 GATA3 GGT1 GRHL2 GSTM1 GSTT1 HAVCR2
HDAC6 HIF1A HMGA2 HNF1B HOTAIR HSPA5 IFNA1 IGF1R IGF2BP3 IL13 IL15 IL16 IL33 IL6 KDM5C KDM6B KDR KEAP1 KIT KLF6 LATS1 LGALS3 LNCARSR LOXL2 MALAT1
MAP3K8 MAPK1 MAPK14 MCAM MCL1 MCRS1 MDM2 MET MICA MIR1-1 MIR106A MIR106B MIR10B MIR122 MIR126 MIR144 MIR145 MIR155 MIR195 MIR19A MIR200A MIR200C MIR206 MIR21 MIR210
MIR22 MIR221 MIR27A MIR29A MIR29B1 MIR29C MIR30A MIR30B MIR34A MIR429 MIR451A MIRLET7B MIRLET7C MITF MMP2 MMP7 MMP9 MTOR MUC13 MYC NAPSA NEAT1 NFE2L2 NFKB1 NOTCH1
OCLN PBRM1 PCDH17 PDCD1 PDCD1LG2 PDGFB PDGFRB PDZK1 PIK3CA PKM PLIN2 PROM1 PTEN PTK2 PVT1 RASSF1 RBM10 RELA RHEB RHOB RIPK1 ROCK1 S100A11 SATB2 SCARB1
SCD SDHB SENP1 SETD2 SIRT1 SLC2A1 SLC6A3 SMARCB1 SNAI1 SOX9 SREBF1 STAT3 STUB1 TERT TFE3 TFEB TGFB1 TGM2 TNFSF10 TNFSF15 TOP2A TP53 TSC1 TSC2 TWIST1
UCA1 UGT1A1 VASH1 VDR VEGFA VHL YAP1 YBX1 ZC3H12A ZEB2 ZHX2

Gene list: Chromophil renal cell carcinoma
